Tumor-specific T cell, Undefined, Basal cell carcinoma
Homo sapiens, CellMarker 2.0

Papers: Investigating Mechanisms of Response or Resistance to Immune Checkpoint Inhibitors by Analyzing Cell-Cell Communications in Tumors Before and After Programmed Cell Death-1 (PD-1) Targeted Therapy: An Integrative Analysis Using Single-cell RNA and Bulk-RNA Sequencing Data. Oncoimmunology 2021 (PMID 33868792)
Tissue: Undefined
Condition: Basal cell carcinoma

Marker genes (2):
- ENTPD1 (ectonucleoside triphosphate diphosphohydrolase 1): reported as CD39; experiment (PMID 33868792)
- ITGAE (integrin subunit alpha E): reported as CD103; experiment (PMID 33868792)
